Organism: Homo sapiens
Source: Enrichr library PFOCR Pathways 2023
Set type: genes read from a pathway figure of a published paper
Resource: https://pfocr.wikipathways.org/

Genes (9):
ATF6 TRAF2 ERAS ATF4 BAX MAPK14 JUN CAT XBP1

Set: PMC4263263 F3
Study: PMC4263263
